dopamine beta-hydroxylase deficiency
Xenopus tropicalis, Alliance of Genome Resources disease annotations

An inherited metabolic disorder characterized by decreased beta-hydroxylation of dopamine in nerves resulting in impaired autonomic noradrenergic neurotransmission and clinical features including severely decreased norepinephrine levels, orthostatic hypotension, ptosis, nasal stuffiness, and delayed eye opening that has material basis in autosomal recessive inheritance of homozygous or compound heterozygous mutation in the dopamine beta-hydroxylase gene (DBH) on chromosome 9q34.

Identifier: DOID:0090145
Synonyms: congenital dopamine beta hydroxylase deficiency; dopamine b-hydroxylase; noradrenaline deficiency; norepinephrine deficiency; orthostatic hypotension 1; ORTHYP1
Parent terms: is a inherited metabolic disorder; is a Orthostatic Hypotension
Evidence codes: IEA electronic annotation

Associated genes (4):
- slc6a2 (solute carrier family 6 member 2): implicated via orthology, IEA based on dat-1 (Cel)
- dbh (dopamine beta-hydroxylase (dopamine beta-monooxygenase)): implicated via orthology, IEA based on DBH (Hsa), Dbh (Mmu)
- hspa5 (heat shock protein family A (Hsp70) member 5): implicated via orthology, IEA based on HSPA5 (Hsa)
- slc6a3 (solute carrier family 6 (neurotransmitter transporter), member 3): implicated via orthology, IEA based on dat-1 (Cel)
